protein repair (GO:0030091)
Mus musculus, miEAA, GO Annotations indirect mature

microRNAs (4):
mmu-miR-494-3p, mmu-miR-706, mmu-miR-761, mmu-miR-214-3p
